NONHSAG039551
Homo sapiens, miEAA, NPInter mature

microRNAs (2):
- hsa-miR-494-3p
- hsa-miR-497-3p
